Organism: Homo sapiens
Source: Enrichr library HuBMAP ASCTplusB augmented 2022
Set type: marker genes of a cell type
Resource: https://hubmapconsortium.github.io/ccf-asct-reporter/

Genes (105):
- ABCC3 (ATP binding cassette subfamily C member 3)
- ABTB3 (ankyrin repeat and BTB domain containing 3)
- ADM (adrenomedullin)
- ATP10A (ATPase phospholipid transporting 10A (putative))
- C1QA (complement C1q A chain)
- C1QB (complement C1q B chain)
- C1QC (complement C1q C chain)
- C2 (complement C2)
- C5AR1 (complement C5a receptor 1)
- CAMK4 (calcium/calmodulin dependent protein kinase IV)
- CD14 (CD14 molecule)
- CD163 (CD163 molecule)
- CD2 (CD2 molecule)
- CD247 (CD247 molecule)
- CD3D (CD3 delta subunit of T-cell receptor complex)
- CD3E (CD3 epsilon subunit of T-cell receptor complex)
- CD40LG (CD40 ligand)
- CD5L (CD5 molecule like)
- CD96 (CD96 molecule)
- CEBPD (CCAAT enhancer binding protein delta)
- CMKLR1 (chemerin chemokine-like receptor 1)
- CSF1R (colony stimulating factor 1 receptor)
- DAB2 (DAB adaptor protein 2)
- DGKA (diacylglycerol kinase alpha)
- DSC2 (desmocollin 2)
- DTX3 (deltex E3 ubiquitin ligase 3)
- DYSF (dysferlin)
- E2F3P1 (E2F transcription factor 3 pseudogene 1)
- EPB41L3 (erythrocyte membrane protein band 4.1 like 3)
- FASLG (Fas ligand)
- FCGR2C (Fc gamma receptor IIc (gene/pseudogene))
- FCGR3A (Fc gamma receptor IIIa)
- FCGR3B (Fc gamma receptor IIIb)
- FCN1 (ficolin 1)
- FPR1 (formyl peptide receptor 1)
- FPR2 (formyl peptide receptor 2)
- GATA3 (GATA binding protein 3)
- GFI1 (growth factor independent 1 transcriptional repressor)
- GPR171 (G protein-coupled receptor 171)
- GPR68 (G protein-coupled receptor 68)
- HCK (HCK proto-oncogene, Src family tyrosine kinase)
- HK3 (hexokinase 3)
- HMOX1 (heme oxygenase 1)
- HNMT (histamine N-methyltransferase)
- ICOS (inducible T cell costimulator)
- IGHA1 (immunoglobulin heavy constant alpha 1)
- IL2RB (interleukin 2 receptor subunit beta)
- IL32 (interleukin 32)
- ITK (IL2 inducible T cell kinase)
- LCK (LCK proto-oncogene, Src family tyrosine kinase)
- LILRB1 (leukocyte immunoglobulin like receptor B1)
- LILRB3 (leukocyte immunoglobulin like receptor B3)
- LILRB5 (leukocyte immunoglobulin like receptor B5)
- MARCO (macrophage receptor with collagenous structure)
- MS4A6A (membrane spanning 4-domains A6A)
- NACC2 (NACC family member 2)
- NECTIN2 (nectin cell adhesion molecule 2)
- NFAM1 (NFAT activating protein with ITAM motif 1)
- P2RY13 (purinergic receptor P2Y13)
- PDK4 (pyruvate dehydrogenase kinase 4)
- PLCXD2 (phosphatidylinositol specific phospholipase C X domain containing 2)
- PRKCH (protein kinase C eta)
- PRKCQ (protein kinase C theta)
- PTAFR (platelet activating factor receptor)
- PTPN7 (protein tyrosine phosphatase non-receptor type 7)
- PYHIN1 (pyrin and HIN domain family member 1)
- RASGRF2 (Ras protein specific guanine nucleotide releasing factor 2)
- RP11-1094M14.8
- RP11-686D22.10
- S100A12 (S100 calcium binding protein A12)
- S100A8 (S100 calcium binding protein A8)
- S100A9 (S100 calcium binding protein A9)
- SAMD3 (sterile alpha motif domain containing 3)
- SH2D1A (SH2 domain containing 1A)
- SH2D2A (SH2 domain containing 2A)
- SIGLEC9 (sialic acid binding Ig like lectin 9)
- SIRPB2 (signal regulatory protein beta 2)
- SIRPG (signal regulatory protein gamma)
- SKAP1 (src kinase associated phosphoprotein 1)
- SLCO2B1 (solute carrier organic anion transporter family member 2B1)
- SLFN5 (schlafen family member 5)
- SMPDL3A (sphingomyelin phosphodiesterase acid like 3A)
- THBD (thrombomodulin)
- THEMIS (thymocyte selection associated)
- TLR4 (toll like receptor 4)
- TLR8 (toll like receptor 8)
- TMCC3 (transmembrane and coiled-coil domain family 3)
- TNFRSF25 (TNF receptor superfamily member 25)
- TNIK (TRAF2 and NCK interacting kinase)
- TOMM20P2 (TOMM20 pseudogene 2)
- TOX2 (TOX high mobility group box family member 2)
- TRAC (T cell receptor alpha constant)
- TRAT1 (T cell receptor associated transmembrane adaptor 1)
- TRBC1 (T cell receptor beta constant 1)
- TRBC2 (T cell receptor beta constant 2)
- TRD (T cell receptor delta locus)
- TRG (T cell receptor gamma locus)
- TRGV2 (T cell receptor gamma variable 2)
- TRGV4 (T cell receptor gamma variable 4)
- UBASH3A (ubiquitin associated and SH3 domain containing A)
- VCAM1 (vascular cell adhesion molecule 1)
- VNN1 (vanin 1)
- VSIG4 (V-set and immunoglobulin domain containing 4)
- ZAP70 (zeta chain of T cell receptor associated protein kinase 70)
- ZBED2 (zinc finger BED-type containing 2)

Set: Gamma-Delta T cell - Spleen
